microRNA set: deoxyadenosine catabolic process (GO:0006157)
Species: Homo sapiens
Database: miEAA, GO Annotations indirect mature

microRNAs (15):
hsa-miR-1-3p, hsa-miR-124-3p, hsa-miR-1296-5p, hsa-miR-133a-3p, hsa-miR-147a, hsa-miR-16-5p, hsa-miR-186-5p, hsa-miR-196a-5p, hsa-miR-4504, hsa-miR-4797-5p, hsa-miR-5010-3p, hsa-miR-542-3p, hsa-miR-574-5p, hsa-miR-6818-5p, hsa-miR-6867-5p
